Organism: Homo sapiens
Source: Probes & Drugs

Targets (4):
- KMT2A (lysine methyltransferase 2A): biochemical pActivity 4.5
- MAPT (microtubule associated protein tau): biochemical pActivity 4.8
- MEN1 (menin 1): biochemical pActivity 4.5
- POLB (DNA polymerase beta): biochemical pActivity 4.0

Compound: PD227337
